Organism: Danio rerio
Source: FishEnrichr library GO Molecular Function 2018
Set type: genes annotated to a Gene Ontology molecular function

Genes (10):
blm dmc1 men1 msh2 msh3 msh6 rad51 rbbp8 recql4 wrn

Set: DNA secondary structure binding (GO:0000217)
